HK1
Homo sapiens, miEAA, miRTarBase mature

microRNAs (9):
hsa-miR-99b-5p, hsa-miR-10a-5p, hsa-miR-93-5p, hsa-miR-10b-5p, hsa-miR-30a-5p, hsa-miR-23b-3p, hsa-miR-1296-5p, hsa-miR-615-3p, hsa-let-7b-5p
